# CANR

Organism: Caenorhabditis elegans
Source: Alliance of Genome Resources curated wild-type expression

Process runs along excretory canal, no synapses, essential for survival

Genes expressed here (112):
- ace-3 (Carboxylic ester hydrolase): (Nematoda Life Stage, in situ reporter) PMID:12911746
- acs-1 (Medium-chain acyl-CoA ligase ACSF2, mitochondrial): (adult Ce, in situ reporter) PMID:22426533
- acy-2 (adenylate cyclase): (Nematoda Life Stage, in situ reporter) PMID:9724641
- add-1 (Adducin-related protein 1;Class II aldolase/adducin N-terminal domain-containing protein): (Nematoda Life Stage, in situ reporter) PMID:22307086
- ags-3 (Activator of G protein signaling;TPR_REGION domain-containing protein;Tetratricopeptide repeat protein 28): (Nematoda Life Stage, in situ reporter) PMID:21832186
- ari-1.1 (E3 ubiquitin-protein ligase ari-1.1): (Nematoda Life Stage, in situ reporter) PMID:16457801
- ben-1 (Tubulin beta chain): (Nematoda Life Stage, in situ reporter) PMID:26291158
- bicd-1 (Protein bicaudal D homolog): (Nematoda Life Stage, in situ reporter) PMID:24098140
- C33A11.2 (Aa_trans domain-containing protein): (Nematoda Life Stage, in situ reporter) PMID:24098140
- cah-2 (Putative carbonic anhydrase-like protein 2): (Nematoda Life Stage, in situ reporter) PMID:21435556
- cam-1 (Tyrosine-protein kinase receptor cam-1): (Nematoda Life Stage, in situ reporter) PMID:10476968
- cat-1 (Major facilitator superfamily (MFS) profile domain-containing protein): (Nematoda Life Stage, immunohistochemistry) PMID:9870940
- ced-10 (Ras-related protein ced-10): (Nematoda Life Stage, in situ reporter) PMID:11714673
- ceh-10 (Homeobox protein ceh-10): (Nematoda Life Stage, in situ reporter) PMID:7789259; (Nematoda Life Stage, in situ reporter) PMID:22006307; 1 more
- ceh-100 (Homeobox domain-containing protein): (L4 larva Ce, expression assay) PMID:32814896
- ceh-21 (Homeobox protein ceh-21): (L4 larva Ce, in situ reporter) PMID:32814896
- ceh-23 (Homeobox protein ceh-23): (L4 larva Ce, expression assay) PMID:32814896; (Nematoda Life Stage, in situ reporter) PMID:15539493
- ceh-30 (Homeobox protein ceh-30): (L4 larva Ce, in situ reporter) PMID:32814896
- ceh-38 (Homeobox protein ceh-38;One cut domain family member): (L4 larva Ce, in situ reporter) PMID:32814896
- ceh-39 (Homeobox protein ceh-39): (L4 larva Ce, in situ reporter) PMID:32814896
- ceh-41 (Homeobox domain-containing protein): (L4 larva Ce, in situ reporter) PMID:32814896
- ceh-43 (Homeobox domain-containing protein;Homeobox protein ceh-43): (Nematoda Life Stage, in situ reporter) PMID:11747075; (L4 larva Ce, in situ reporter) PMID:32814896
- ceh-44 (Homeobox protein cut-like ceh-44): (L4 larva Ce, expression assay) PMID:32814896
- ceh-48 (One cut domain family member): (L4 larva Ce, in situ reporter) PMID:32814896
- ceh-58 (Homeobox domain-containing protein): (L4 larva Ce, expression assay) PMID:32814896
- ceh-74 (Homeobox domain-containing protein): (L4 larva Ce, in situ reporter) PMID:32814896
- ceh-82 (Homeobox domain-containing protein): (L4 larva Ce, in situ reporter) PMID:32814896
- ceh-88 (Homeobox domain-containing protein): (L4 larva Ce, in situ reporter) PMID:32814896
- ceh-89 (Homeodomain-only protein): (L4 larva Ce, expression assay) PMID:32814896
- cle-1 (Collagen alpha-1(XVIII) chain;Endostatin domain-containing protein;Fibronectin type-III domain-containing protein): (Nematoda Life Stage, in situ reporter) PMID:11257122
- crml-1 (CARMIL pleckstrin homology domain-containing protein): (Nematoda Life Stage, in situ reporter) PMID:19244282; (Nematoda Life Stage, in situ reporter) PMID:21611156
- cwn-1 (Protein Wnt-1): (Nematoda Life Stage, RNA in situ) PMID:21653614
- dbl-1 (Protein dbl-1): (Nematoda Life Stage, in situ reporter) PMID:9847238; (Nematoda Life Stage, in situ reporter) PMID:10021351
- dop-4 (Dopamine receptor 4): (Nematoda Life Stage, in situ reporter) PMID:16001968
- dve-1 (Homeobox protein dve-1): (L4 larva Ce, in situ reporter) PMID:32814896
- dyf-5 (Serine/threonine-protein kinase dyf-5): (Nematoda Life Stage, in situ reporter) PMID:17420466
- efn-4 (Ephrin-4): (Nematoda Life Stage, in situ reporter) PMID:26903502
- elpc-1 (Elongator complex protein 1): (Nematoda Life Stage, in situ reporter) PMID:19593383
- elpc-3 (Elongator complex protein 3): (Nematoda Life Stage, in situ reporter) PMID:19593383
- eor-1 (C2H2-type domain-containing protein;Zinc finger protein): (Nematoda Life Stage, in situ reporter) PMID:15355793
- eor-2 (EOR-2): (Nematoda Life Stage, in situ reporter) PMID:15355793
- exl-1 (Chloride intracellular channel exl-1): (Nematoda Life Stage, in situ reporter) PMID:16737711
- fntb-1 (Protein farnesyltransferase subunit beta): (Nematoda Life Stage, in situ reporter) PMID:27300162
- frpr-18 (FMRFamide peptide receptor frpr-18): (Nematoda Life Stage, in situ reporter) PMID:27585848
- goa-1 (Guanine nucleotide-binding protein G(o) subunit alpha): (Nematoda Life Stage, in situ reporter) PMID:7886454
- gpa-10 (Guanine nucleotide-binding protein alpha-10 subunit): (Nematoda Life Stage, in situ reporter) PMID:10192394
- gpa-14 (Guanine nucleotide-binding protein alpha-14 subunit): (Nematoda Life Stage, in situ reporter) PMID:10192394
- gsa-1 (Guanine nucleotide-binding protein G(s) subunit alpha): (Nematoda Life Stage, in situ reporter) PMID:9203577
- hbl-1 (C2H2-type domain-containing protein;Hunchback-like protein): (Nematoda Life Stage, in situ reporter) PMID:9917360
- igcm-1 (B-cell receptor CD22-like): (Nematoda Life Stage, in situ reporter) PMID:19341471
- inx-12 (Innexin-12): (Nematoda Life Stage, in situ reporter) PMID:19621339
- inx-13 (Innexin): (Nematoda Life Stage, in situ reporter) PMID:19621339
- inx-3 (Innexin-3): (Nematoda Life Stage, in situ reporter) PMID:19621339
- inx-7 (Innexin;Innexin-7): (Nematoda Life Stage, in situ reporter) PMID:19621339
- kal-1 (WAP-type 'four-disulfide core): (Nematoda Life Stage, in situ reporter) PMID:11493519; (Nematoda Life Stage, in situ reporter) PMID:11983919; 1 more
- kin-29 (Serine/threonine-protein kinase kin-29): (Nematoda Life Stage, in situ reporter) PMID:31619445; (Nematoda Life Stage, in situ reporter) PMID:15840165
- lag-2 (Protein lag-2): (Nematoda Life Stage, in situ reporter) PMID:21596897
- let-756 (Protein let-756): (Nematoda Life Stage, in situ reporter) PMID:15199049
- lgc-53 (Neur_chan_memb domain-containing protein): (Nematoda Life Stage, in situ reporter) PMID:27984591
- lgc-58 (Ligand-Gated ion Channel): (Nematoda Life Stage, in situ reporter)
- lin-14 (Protein lin-14): (Nematoda Life Stage, immunohistochemistry) PMID:2922060; (Nematoda Life Stage, immunohistochemistry) PMID:1916265
- lin-2 (Protein lin-2): (Nematoda Life Stage, in situ reporter) PMID:27172328
- lin-41 (Protein lin-41): (Nematoda Life Stage, expression assay) PMID:35622497
- lrk-1 (Leucine-rich repeat serine/threonine-protein kinase 1): (Nematoda Life Stage, in situ reporter) PMID:19251702
- magi-1 (Guanylate kinase;Membrane-associated guanylate kinase, WW and PDZ domain-containing protein 2;PDZ domain-containing protein): (Nematoda Life Stage, in situ reporter) PMID:19551147
- mig-10 (Abnormal cell migration protein 10): (Nematoda Life Stage, in situ reporter) PMID:16563765
- mig-14 (Protein wntless homolog): (Nematoda Life Stage, in situ reporter) PMID:18160347
- mig-2 (Ras-related C3 botulinum toxin substrate 1;Signal recognition particle protein): (Nematoda Life Stage, in situ reporter) PMID:9298900
- mig-6 (Papilin): (Nematoda Life Stage, expression assay) PMID:19297413; (Nematoda Life Stage, in situ reporter) PMID:20805556
- mtm-9 (Myotubularin-related protein 9): (Nematoda Life Stage, in situ reporter) PMID:21076391
- nck-1 (NCK (Non-Catalytic region of tyrosine Kinase) adaptor protein family): (Nematoda Life Stage, in situ reporter) PMID:21443870
- nefr-1 (Protein kinase domain-containing protein): (Nematoda Life Stage, in situ reporter) PMID:31622527
- nipi-3 (Protein nipi-3): (Nematoda Life Stage, in situ reporter) PMID:18394898
- nlp-10 (Neuropeptide-Like Protein): (Nematoda Life Stage, in situ reporter) PMID:11717458
- nlp-15 (Neuropeptide-Like Protein): (Nematoda Life Stage, in situ reporter) PMID:11717458
- nrps-1 (Fatty acid synthase): (Nematoda Life Stage, in situ reporter) PMID:27501395
- nsy-7 (Transcription factor nsy-7): (L4 larva Ce, in situ reporter) PMID:32814896
- ooc-5 (Torsin-like protein): (Nematoda Life Stage, in situ reporter) PMID:24098140
- pak-1 (Serine/threonine-protein kinase pak-1): (Nematoda Life Stage, RNA in situ) PMID:23994474; (Nematoda Life Stage, in situ reporter) PMID:9535804; 1 more
- pink-1 (Serine/threonine-protein kinase pink-1, mitochondrial): (Nematoda Life Stage, in situ reporter) PMID:19251702
- pks-1 (Fatty acid synthase): (Nematoda Life Stage, in situ reporter) PMID:27501395
- plr-1 (putative E3 ubiquitin-protein ligase plr-1): (Nematoda Life Stage, in situ reporter) PMID:24401370
- pod-2 (acetyl-CoA carboxylase;biotin carboxylase): (Nematoda Life Stage, expression assay) PMID:32735213
- rbm-5 (RNA-binding protein 5): (Nematoda Life Stage, in situ reporter) PMID:30295127
- rep-1 (Rab proteins geranylgeranyltransferase component A 1): (Nematoda Life Stage, in situ reporter) PMID:19090809
- ric-19 (Resistance to inhibitors of cholinesterase protein 19): (Nematoda Life Stage, in situ reporter) PMID:26291158
- ric-4 (Synaptosomal-associated protein): (Nematoda Life Stage, in situ reporter) PMID:26291158
- ser-2 (G-protein coupled receptors family 1 profile domain-containing protein;Tyramine receptor Ser-2): (Nematoda Life Stage, in situ reporter) PMID:14568548
- snb-1 (Synaptobrevin-1): (Nematoda Life Stage, in situ reporter) PMID:26291158
- sqr-1 (G-protein coupled receptors family 1 profile domain-containing protein;Putative G-protein coupled receptor F59B2.13): (Nematoda Life Stage, in situ reporter) PMID:7581455
- srb-16 (Serpentine receptor class beta-16): (Nematoda Life Stage, in situ reporter) PMID:29293491
- srd-32 (Serpentine receptor class delta-32): (Nematoda Life Stage, in situ reporter) PMID:29293491
- srv-1 (Serpentine receptor class V-1): (Nematoda Life Stage, in situ reporter) PMID:29293491
- svh-5 (ETS domain-containing protein;Ets-domain protein): (Nematoda Life Stage, in situ reporter) PMID:11175356
- syd-2 (Liprin-alpha): (Nematoda Life Stage, in situ reporter) PMID:26291158
- tbb-1 (Tubulin beta chain): (Nematoda Life Stage, in situ reporter) PMID:26291158
- ten-1 (EGF-like domain-containing protein;Teneurin-1;Tox-GHH domain-containing protein): (Nematoda Life Stage, in situ reporter) PMID:15936327
- tiam-1 (DH domain-containing protein): (Nematoda Life Stage, in situ reporter) PMID:22570618
- tps-1 (Alpha,alpha-trehalose-phosphate synthase): (Nematoda Life Stage, in situ reporter) PMID:33673074
- trak-1 (HAP1 N-terminal domain-containing protein): (Nematoda Life Stage, in situ reporter) PMID:18592415
- tyra-2 (Tyramine receptor tyra-2): (Nematoda Life Stage, in situ reporter) PMID:15953361
- unc-108 (Ras-related protein Rab-2): (Nematoda Life Stage, in situ reporter) PMID:26291158
- unc-129 (BMP-like protein unc-129): (Nematoda Life Stage, in situ reporter) PMID:9685266
- unc-31 (Calcium-dependent secretion activator): (Nematoda Life Stage, in situ reporter) PMID:26291158
- unc-39 (Homeobox protein unc-39): (Nematoda Life Stage, in situ reporter) PMID:15282156
- unc-64 (Syntaxin-1A homolog): (Nematoda Life Stage, in situ reporter) PMID:26291158
- unc-69 (Short coiled-coil protein;Short coiled-coil protein homolog): (Nematoda Life Stage, in situ reporter) PMID:16725058
- unc-73 (CRAL-TRIO domain-containing protein;DH domain-containing protein;Rho guanine nucleotide exchange factor 26;Triple functional domain protein): (Nematoda Life Stage, in situ reporter) PMID:9529254
- unc-76 (MitMem_reg domain-containing protein;UNC-76): (Nematoda Life Stage, immunohistochemistry) PMID:9096408
- unc-9 (Innexin;Innexin unc-9): (Nematoda Life Stage, in situ reporter) PMID:19621339
- vab-8 (Kinesin-like protein vab-8): (Nematoda Life Stage, immunohistochemistry) PMID:9581759
- ZC506.1 (alpha-1,2-Mannosidase): (Nematoda Life Stage, in situ reporter) PMID:35192599

Identifier: WBbt:0004947
Parent terms: is a CAN
